LIPF (Homo sapiens): relations recorded in curated interaction databases

LIPF interacts with ATP4A (BioGRID) [PMID 17255364]; BRAF (IntAct/BioGRID) [PMID 26186194, 28514442, 33961781]; CLPS (HPRD) [PMID 11099794]; KIAA1549 (BioGRID) [PMID 26186194, 28514442, 33961781]; LRSAM1 (IntAct/BioGRID) [PMID 26186194, 28514442, 33961781]; MEOX2 (BioGRID) [PMID 32296183]; MPZL1 (IntAct/BioGRID) [PMID 26186194, 28514442, 33961781]; NGLY1 (BioGRID) [PMID 33961781]; NPTX1 (IntAct/BioGRID) [PMID 28514442]; NTNG1 (BioGRID) [PMID 33961781]; PSEN2 (IntAct/BioGRID) [PMID 21163940]; RNF31 (IntAct/BioGRID) [PMID 26186194, 28514442, 33961781]; SHARPIN (IntAct/BioGRID) [PMID 26186194, 28514442, 33961781]; TCN2 (BioGRID) [PMID 26186194].